extrinsic cardiomyopathy
Homo sapiens, Harmonizome dataset DISEASES Experimental Gene-Disease Association Evidence Scores

A cardiomyopathy that is characterized by the pathology occuring outside of the myocardium. (Human Disease Ontology, DOID_3978)

Set type: disease
Association: gene-disease associations by integrating evidence from experimental studies
Measurement: genetic association by data aggregation from genome-wide association and other genetic association studies

Genes (19):
PHACTR1, CELSR2, MRPS6, MIA3, SMARCA4, CXCL12, WDR12, C12orf42, MTARC1, RCSD1, SLC22A3, CLEC14A, COL4A2, TENM1, PPP4R2, LZTS1, LTA, SETBP1, ADAMTS7
